GO term: negative regulation of cytoskeleton organization
Species: Homo sapiens
Database: Gene Ontology annotations
Description: Any process that stops, prevents, or reduces the frequency, rate or extent of the formation, arrangement of constituent parts, or disassembly of cytoskeletal structures.
Identifier: GO:0051494
Synonyms: down regulation of cytoskeleton organization; down-regulation of cytoskeleton organization; downregulation of cytoskeleton organization; negative regulation of cytoskeleton organisation
Parent terms: is a negative regulation of organelle organization; is a regulation of cytoskeleton organization
Regulates: negatively regulates cytoskeleton organization
Child terms with annotated genes: negative regulation of actin filament depolymerization (32); negative regulation of actin filament polymerization (42); negative regulation of microtubule polymerization or depolymerization (37); negative regulation of actin filament bundle assembly (35); negative regulation of centrosome cycle (11); negative regulation of actin nucleation (9); negative regulation of sarcomere organization (1); negative regulation of cardiac myofibril assembly (1)
Aspect: biological process
Evidence codes: IMP mutant phenotype

Genes annotated directly (1):
- IQCJ-SCHIP1 (IQCJ-SCHIP1 readthrough): involved in, IMP (occurs in axon) PMID:25950943

Further genes annotated to more specific terms (137):
- PLEKHH2 (pleckstrin homology, MyTH4 and FERM domain containing H2)
- MAP1B (microtubule associated protein 1B)
- SSH2 (slingshot protein phosphatase 2)
- GMFB (glia maturation factor beta)
- SSH1 (slingshot protein phosphatase 1)
- LMOD1 (leiomodin 1)
- PFN1 (profilin 1)
- ADD3 (adducin 3)
- CAPZA2 (capping actin protein of muscle Z-line subunit alpha 2)
- EPS8 (EGFR pathway substrate 8, signaling adaptor)
- TRIM54 (tripartite motif containing 54)
- TRIM37 (tripartite motif containing 37)
- TMEFF2 (transmembrane protein with EGF like and two follistatin like domains 2)
- TPX2 (TPX2 microtubule nucleation factor)
- CLASP2 (cytoplasmic linker associated protein 2)
- KAT2A (lysine acetyltransferase 2A)
- KANK4 (KN motif and ankyrin repeat domains 4)
- MIR138-1 (microRNA 138-1)
- WAS (WASP actin nucleation promoting factor)
- KANK1 (KN motif and ankyrin repeat domains 1)
- TWF2 (twinfilin actin binding protein 2)
- MIR20A (microRNA 20a)
- CAV3 (caveolin 3)
- MAPRE1 (microtubule associated protein RP/EB family member 1)
- BRCA1 (BRCA1 DNA repair associated)
- LMOD2 (leiomodin 2)
- RHPN2P1 (rhophilin Rho GTPase binding protein 2 pseudogene 1)
- TMOD4 (tropomodulin 4)
- TRIOBP (TRIO and F-actin binding protein)
- CFL1 (cofilin 1)
- FGF13 (fibroblast growth factor 13)
- RHPN1 (rhophilin Rho GTPase binding protein 1)
- BMERB1 (bMERB domain containing 1)
- KANK3 (KN motif and ankyrin repeat domains 3)
- GSN (gelsolin)
- CAMSAP2 (calmodulin regulated spectrin associated protein family member 2)
- CDH5 (cadherin 5)
- PRKCD (protein kinase C delta)
- ARHGEF2 (Rho/Rac guanine nucleotide exchange factor 2)
- CLIP3 (CAP-Gly domain containing linker protein 3)
- MID1IP1 (MID1 interacting protein 1)
- CLASP1 (cytoplasmic linker associated protein 1)
- GAS2L2 (growth arrest specific 2 like 2)
- F11R (F11 receptor)
- DNAI3 (dynein axonemal intermediate chain 3)
- NPM1 (nucleophosmin 1)
- DLC1 (DLC1 Rho GTPase activating protein)
- STMN2 (stathmin 2)
- VILL (villin like)
- TACSTD2 (tumor associated calcium signal transducer 2)
- CDK5RAP2 (CDK5 regulatory subunit associated protein 2)
- MYOC (myocilin)
- PICK1 (protein interacting with PRKCA 1)
- CKAP2 (cytoskeleton associated protein 2)
- PIK3R1 (phosphoinositide-3-kinase regulatory subunit 1)
- NAV3 (neuron navigator 3)
- SVIL (supervillin)
- TAOK1 (TAO kinase 1)
- ADD2 (adducin 2)
- TMOD3 (tropomodulin 3)
- TMOD1 (tropomodulin 1)
- CAPG (capping actin protein, gelsolin like)
- INPP5K (inositol polyphosphate-5-phosphatase K)
- CAPZB (capping actin protein of muscle Z-line subunit beta)
- OAZ3 (ornithine decarboxylase antizyme 3)
- ARHGAP6 (Rho GTPase activating protein 6)
- SHANK1 (SH3 and multiple ankyrin repeat domains 1)
- KATNB1 (katanin regulatory subunit B1)
- HDGFL3 (HDGF like 3)
- MIR214 (microRNA 214)
- CTNNA2 (catenin alpha 2)
- FKBP4 (FKBP prolyl isomerase 4)
- SMAD4 (SMAD family member 4)
- CAPZA3 (capping actin protein of muscle Z-line subunit alpha 3)
- CENATAC (centrosomal AT-AC splicing factor)
- ADD1 (adducin 1)
- CORO1A (coronin 1A)
- RAB40B (RAB40B, member RAS oncogene family)
- MAP2 (microtubule associated protein 2)
- ARHGEF18 (Rho/Rac guanine nucleotide exchange factor 18)
- TJP1 (tight junction protein 1)
- HDAC6 (histone deacetylase 6)
- ARFGEF1 (ARF guanine nucleotide exchange factor 1)
- WASF2 (WASP family member 2)
- ARAP1 (ArfGAP with RhoGAP domain, ankyrin repeat and PH domain 1)
- PRKN (parkin RBR E3 ubiquitin protein ligase)
- RBM14 (RNA binding motif protein 14)
- VIL1 (villin 1)
- MIR149 (microRNA 149)
- SCIN (scinderin)
- SNCA (synuclein alpha)
- TBCD (tubulin folding cofactor D)
- CIB1 (calcium and integrin binding 1)
- EML2 (EMAP like 2)
- S1PR1 (sphingosine-1-phosphate receptor 1)
- PHLDB2 (pleckstrin homology like domain family B member 2)
- TUBB4A (tubulin beta 4A class IVa)
- SLIT2 (slit guidance ligand 2)
- RHPN2 (rhophilin Rho GTPase binding protein 2)
- APC (APC regulator of Wnt signaling pathway)
- GAS2L1 (growth arrest specific 2 like 1)
- LMOD3 (leiomodin 3)
- KANK2 (KN motif and ankyrin repeat domains 2)
- SHANK3 (SH3 and multiple ankyrin repeat domains 3)
- HIP1R (huntingtin interacting protein 1 related)
- SSH3 (slingshot protein phosphatase 3)
- TMEM67 (transmembrane protein 67)
- AVIL (advillin)
- MIR21 (microRNA 21)
- SWAP70 (switching B cell complex subunit SWAP70)
- INPP5J (inositol polyphosphate-5-phosphatase J)
- SAXO6 (stabilizer of axonemal microtubules 6)
- PAK2 (p21 (RAC1) activated kinase 2)
- ATXN7 (ataxin 7)
- KAT2B (lysine acetyltransferase 2B)
- MYADM (myeloid associated differentiation marker)
- CYRIB (CYFIP related Rac1 interactor B)
- ARHGEF7 (Rho guanine nucleotide exchange factor 7)
- APC2 (APC regulator of Wnt signaling pathway 2)
- CCNF (cyclin F)
- ARPIN (actin related protein 2/3 complex inhibitor)
- DYRK1A (dual specificity tyrosine phosphorylation regulated kinase 1A)
- TWF1 (twinfilin actin binding protein 1)
- TTBK2 (tau tubulin kinase 2)
- ARHGAP28 (Rho GTPase activating protein 28)
- LIMA1 (LIM domain and actin binding 1)
- TMOD2 (tropomodulin 2)
- FLII (FLII actin remodeling protein)
- RDX (radixin)
- SPEF1 (sperm flagellar and cilia associated 1)
- PIK3CA (phosphatidylinositol-4,5-bisphosphate 3-kinase catalytic subunit alpha)
- PPFIA1 (PPFI scaffold protein A1)
- GMFG (glia maturation factor gamma)
- CGNL1 (cingulin like 1)
- CAPZA1 (capping actin protein of muscle Z-line subunit alpha 1)
- TMSB4X (thymosin beta 4 X-linked)
- CORO1B (coronin 1B)
